Disease: molybdenum cofactor deficiency type A
Species: Mus musculus
Database: Alliance of Genome Resources disease annotations
Description: A molybdenum cofactor deficiency that has material basis in homozygous or compound heterozygous mutation in the MOCS1 gene on chromosome 6p21.
Identifier: DOID:0111164
Synonyms: combined deficiency of sulfite oxidase, xanthine dehydrogenase and aldehyde oxidase type A; MOCODA; MOCOD type A; molybdenum cofactor deficiency, complementation group A; SULFITE OXIDASE DEFICIENCY DUE TO MOLYBDENUM COFACTOR DEFICIENCY TYPE A
Parent terms: is a molybdenum cofactor deficiency
Evidence codes: IEA electronic annotation; TAS traceable author statement

Associated genes (1):
- Mocs1 (molybdenum cofactor synthesis 1): implicated, TAS (Mocs1<tm1Jre>) PMID:12471057 | implicated via orthology, IEA based on MOCS1 (Hsa)
